# hormone receptor binding

Organism: Macaca mulatta
Source: Gene Ontology annotations
Aspect: molecular function
Evidence codes: IBA biological aspect of ancestor; IEA electronic annotation

Binding to a receptor for a hormone.

Genes annotated directly (4):
- FABP4 (fatty acid binding protein 4): enables, IEA
- NPPA (natriuretic peptide A): enables, IBA; IEA
- NPPB (natriuretic peptide B): enables, IBA; IEA
- NPPC (natriuretic peptide C): enables, IBA; IEA

Further genes annotated to more specific terms (32):
- PTHLH (parathyroid hormone like hormone)
- PTPN11 (protein tyrosine phosphatase non-receptor type 11)
- LOC114669853
- CSH4 (chorionic somatommamotropin hormone 4)
- GNRH1 (gonadotropin releasing hormone 1)
- CSH1 (chorionic somatommamotropin hormone 1)
- CSH3 (chorionic somatommamotropin hormone 3)
- A0A5F7ZY49
- JAK2 (Janus kinase 2)
- LOC114673168 (somatotropin-like)
- LOC735307 (chorionic somatomammotropin-1)
- PSMC5 (proteasome 26S subunit, ATPase 5)
- CCK (cholecystokinin)
- PTH (parathyroid hormone)
- GNRH2 (gonadotropin releasing hormone 2)
- VIP (vasoactive intestinal peptide)
- GPHB5 (glycoprotein hormone subunit beta 5)
- GH1 (growth hormone 1)
- LOC718474 (growth hormone variant-like)
- TYK2 (tyrosine kinase 2)
- A0A5F7ZV16
- CRH (corticotropin releasing hormone)
- UCN2 (urocortin 2)
- GHRH (growth hormone releasing hormone)
- GNAO1 (G protein subunit alpha o1)
- GPHA2 (glycoprotein hormone subunit alpha 2)
- GHV (growth hormone variant)
- UCN (urocortin)
- JAK1 (Janus kinase 1)
- CSH2 (chorionic somatomammotropin hormone 2)
- LOC114673169 (somatotropin-like)
- JAK3 (Janus kinase 3)

Identifier: GO:0051427
Parent terms: is a signaling receptor binding
Child terms with annotated genes: growth hormone receptor binding (15); peptide hormone receptor binding (17)
